GO term: histone H3K18 ubiquitin ligase activity
Species: Homo sapiens
Database: Gene Ontology annotations
Description: Catalysis of the transfer of a ubiquitin molecule to histone 3 at the lysine-18 residue.
Identifier: GO:0140248
Parent terms: is a histone H3 ubiquitin ligase activity
Aspect: molecular function
Evidence codes: IDA direct assay; IEA electronic annotation

Genes annotated directly (1):
- UHRF1 (ubiquitin like with PHD and ring finger domains 1): enables, IDA PMID:27595565; IDA PMID:30392931; IEA
